Organism: Homo sapiens
Source: miEAA, miRTarBase mature

microRNAs (5):
hsa-miR-4301, hsa-miR-4703-3p, hsa-miR-20b-3p, hsa-miR-3156-3p, hsa-miR-1183

microRNA set: PEX3
